Organism: Homo sapiens
Source: miEAA, NPInter mature

microRNAs (1):
- hsa-miR-324-3p

microRNA set: PITPNM2
